microRNA set: B4GALNT3
Species: Homo sapiens
Database: miEAA, miRTarBase mature

microRNAs (47):
hsa-miR-3667-3p, hsa-miR-7111-3p, hsa-miR-3183, hsa-miR-6832-3p, hsa-miR-4436b-5p, hsa-miR-4757-5p, hsa-miR-423-3p, hsa-miR-6873-3p, hsa-miR-3714, hsa-miR-623, hsa-miR-3910, hsa-miR-5088-3p, hsa-miR-520h, hsa-miR-7110-3p, hsa-miR-6851-3p, hsa-miR-6509-3p, hsa-miR-371a-5p, hsa-miR-6817-3p, hsa-miR-373-5p, hsa-miR-2115-5p, hsa-miR-371b-5p, hsa-miR-521, hsa-miR-506-3p, hsa-miR-1915-5p, hsa-miR-6507-3p,
hsa-let-7a-5p, hsa-miR-4685-3p, hsa-miR-6749-3p, hsa-miR-6878-3p, hsa-miR-6881-3p, hsa-miR-372-5p, hsa-miR-6769b-3p, hsa-miR-4755-5p, hsa-miR-6744-3p, hsa-miR-877-3p, hsa-miR-211-5p, hsa-miR-520g-3p, hsa-miR-378a-3p, hsa-miR-3973, hsa-miR-5006-3p, hsa-miR-6780a-3p, hsa-miR-204-5p, hsa-miR-6886-3p, hsa-miR-616-5p, hsa-miR-4287, hsa-miR-124-3p, hsa-miR-4723-3p
